Organism: Caenorhabditis elegans
Source: Gene Ontology annotations
Aspect: biological process
Evidence codes: IBA biological aspect of ancestor; IMP mutant phenotype

Genes annotated directly (2):
- efsc-1 (Tr-type G domain-containing protein): involved in, IMP PMID:21199936; IBA
- secs-1 (O-phosphoseryl-tRNA(Sec) selenium transferase): involved in, IBA

GO term: selenocysteine incorporation
The incorporation of selenocysteine into a peptide; uses a special tRNA that recognizes the UGA codon as selenocysteine, rather than as a termination codon. Selenocysteine is synthesized from serine before its incorporation; it is not a posttranslational modification of peptidyl-cysteine.
Identifier: GO:0001514
Parent terms: is a translational readthrough
